# Tonic-Clonic Epilepsy

Organism: Homo sapiens
Source: Harmonizome dataset DisGeNET Gene-Disease Associations
Set type: disease
Association: gene-disease associations curated from genetic association studies
Measurement: genetic association by data aggregation from genome-wide association and other genetic association studies

Genes (18):
NTF3, FGF2, NGF, EFHC1, NES, SCN1A, BCHE, LGI1, SNAP25, OXT, HBEGF, POMC, SYN1, CSTB, CYP2D6, KCNJ10, NR1H2, BDNF

Link: https://www.disgenet.org/browser/0/1/0/C0014549
